# transport vesicle membrane

Organism: Drosophila melanogaster
Source: Gene Ontology annotations
Aspect: cellular component
Evidence codes: IEA electronic annotation

The lipid bilayer surrounding a transport vesicle.

Genes annotated directly: located in, IEA (6):
IA-2 MFS9 Rab8 Syngr Vamp7 ZnT33D

Further genes annotated to more specific terms (47):
Afti, AP-1-2beta, AP-1gamma, AP-1mu, AP-1sigma, AP-2alpha, AP-2mu, AP-2sigma, Atet, BORCS5, CG5969, Chc, Clc, cpx, Dop1R2, fwe, Hdc, Lamp1, Mctp, Membrin, nSyb, p115, prt, Rph, Sar1,
SCAP, Sec13, Sec16, Sec22, Sec23, Sec24AB, Sec24CD, Sec31, sky, Syb, Syn, Syt1, Sytalpha, Syx1A, Syx6, unc-13, VAChT, VGAT, VGlut, Vmat, Vti1a, wls

Identifier: GO:0030658
Synonyms: constitutive secretory pathway transport vesicle membrane
Parent terms: is a cytoplasmic vesicle membrane; is a bounding membrane of organelle; part of transport vesicle
Child terms with annotated genes: ER to Golgi transport vesicle membrane (13); trans-Golgi network transport vesicle membrane (11); exocytic vesicle membrane (26)
